mannosylphosphate transferase activity
Saccharomyces cerevisiae S288C, Gene Ontology annotations

Catalysis of the reaction: GDP-alpha-D-mannose + n {[alpha-D-Man-(1->2)-alpha-D-Man-(1->2)]-alpha-D-Man-(1->6)}60-(Man9GlcNAc2-[protein] = phosphorylated {[alpha-D-Man-(1->2)-alpha-D-Man-(1->2)]-alpha-D-Man-(1->6)}60-(Man9GlcNAc2-[protein] + n GMP + n H+ or GDP-alpha-D-mannose + alpha-D-Man-(1->3)-alpha-D-Man-(1->3)-alpha-D-Man-(1->2)-alpha-D-Man-(1->2)-alpha-D-Man-3-O-(Ser/Thr)-[protein] = alpha-D-Man-(1->3)-alpha-D-Man-(1->3)-[alpha-D-Man-6P-]-alpha-D-Man-(1->2)-alpha-D-Man-(1->2)-alpha-D-Man-3-O-(Ser/Thr)-[protein] + GMP + H+.

Identifier: GO:0000031
Parent terms: is a hexosyltransferase activity
Aspect: molecular function
Evidence codes: IMP mutant phenotype

Genes annotated directly (1):
- KTR6 (putative mannosyltransferase): enables, IMP PMID:9218445
